TAF5L
Homo sapiens, miEAA, NPInter mature

microRNAs (25):
- hsa-miR-1208
- hsa-miR-128-3p
- hsa-miR-130b-3p
- hsa-miR-16-2-3p
- hsa-miR-181b-3p
- hsa-miR-195-3p
- hsa-miR-2115-3p
- hsa-miR-216a-3p
- hsa-miR-27a-3p
- hsa-miR-27b-3p
- hsa-miR-30a-3p
- hsa-miR-30d-3p
- hsa-miR-30e-3p
- hsa-miR-3149
- hsa-miR-3188
- hsa-miR-335-3p
- hsa-miR-362-3p
- hsa-miR-3681-3p
- hsa-miR-4283
- hsa-miR-500a-3p
- hsa-miR-500b-5p
- hsa-miR-501-3p
- hsa-miR-539-5p
- hsa-miR-570-3p
- hsa-miR-877-3p
